# AG1478

Organism: Homo sapiens
Source: KEA3, KinomeScan library
Content: kinases bound by a drug in KINOMEscan assays

Kinases bound (123):
AAK1 ABL1 ABL2 ALK AURKA AURKB AURKC AXL BLK BRSK1 BRSK2 BUB1 CDK7 CHEK2 CIT CLK4 COQ8B CSNK1A1 CSNK1E CSNK2A1 CSNK2A2 DAPK3 DDR1 DDR2 DSTYK
DYRK1A DYRK2 EGFR EPHA1 EPHA3 EPHA6 EPHA7 EPHA8 EPHB4 EPHB6 ERBB2 ERBB3 ERBB4 ERK3 ERN1 FGR FLT3 FRK GAK HCK HIPK1 HIPK4 IRAK1 IRAK3 IRAK4
JAK1 JAK2 JAK3 KIT LATS2 LCK LTK LYN M3K2 M3K6 MAP3K1 MAP3K15 MAP3K19 MAP3K3 MAP3K7 MAP4K2 MAP4K4 MAP4K5 MAPK10 MAPK4 MAPK8 MAPKAPK5 MATK MINK1 MK09
MKNK1 MKNK2 MP2K1 MP2K2 MP2K5 MYLK MYLK2 NLK NUAK2 PAK3 PFCDPK1 PGFRA PGFRB PI42C PI4KB PIK3C2B PIK3C2G PIK3CA PIK3CB PIK3CG PIM1 PIP5K1C PLK2 PLK4 RET
RIOK2 RIPK2 RIPK4 ROCK1 ROCK2 RPS6KA1 RPS6KA6 SBK1 SLK SRC STK10 STK17A STK17B TAOK1 TBK1 TNIK TNK1 TNNI3K TYRO3 ULK3 VGFR2 VRK2 YES1
